# toll-like receptor 8 signaling pathway

Organism: Canis lupus familiaris
Source: Gene Ontology annotations
Aspect: biological process
Evidence codes: IEA electronic annotation

The series of molecular signals initiated by a ligand binding to the endolysosomal toll-like receptor 8.

Genes annotated directly (2):
- MYD88 (MYD88 innate immune signal transduction adaptor): involved in, IEA
- TLR8 (toll like receptor 8): involved in, IEA

Identifier: GO:0034158
Synonyms: TLR8 signaling pathway; toll-like receptor 8 signalling pathway
Parent terms: is a endolysosomal toll-like receptor signaling pathway
